Transcription factor: ZFX (zinc finger protein X-linked)
Species: Homo sapiens
Database: ChEA3 tissue library, all tissues
Content: genes co-expressed with the factor in samples of this tissue

Co-expressed genes (300):
CAPZA1, PPP1CB, FNIP1, TLK1, EAF1, EIF2S3, TRA2A, CSNK1A1, STRN3, PPP6R3, C6orf62, SRSF6, THUMPD1, ANKRD10, LSM12, CHP1, TMEM33, MIER1, BROX, AEBP2, TSPYL1, RP11-113D6.10, ETNK1, SAR1A, BAG4,
TMTC3, SEC22B, LCLAT1, CACUL1, CNOT9, UBE4A, RAP2C, DCUN1D1, PTEN, ANP32E, ALG10B, TOR1AIP2, BCL10, PRELID3B, ARF6, DNAJC3, NUDT19, RBBP5, SKIL, ANKRD40, TBL1XR1, RO60, SAMD8, MIMS1, PAN3,
THAP5, EIF2S1, NAA15, MDM2, EYA3, DR1, SYNE2, HNRNPH1, NUP155, TKTL1, BARD1, INO80D, SLC30A7, GPR50, ADNP, XRRA1, MIDEAS, REEP3, MDM4, RP3-363L9.1, RAP2B, MOB1A, RBM39, ZNF460, RP11-460G11.2,
PDS5B, NT5DC3, ADAM10, RAB21, SSR1, RGPD5, MMS22L, ARID2, EIF4E, IAH1, PRPF39, RP11-611O2.3, PAX6, TXLNA, PCDHGA10, BRWD1, GGNBP1, LHFPL5, CARNMT1, TMEM263, WTAP, UBE2G1, LARP4B, CASP2, AKR1B15,
FAM117B, RP11-453N18.1, CSTF1, BCLAF1, TRIM59, TMEM209, PHACTR2, SMU1, AP002962.1, PRXL2C, DCUN1D4, FAM171B, UBR2, RP11-268I9.1, KNTC1, UBA6, MAPK1IP1L, RAB33B, SLC35F2, PCMTD1, ARID5B, LIN7C, DNAJC16, VMA21, SKA2,
MRE11, LYSMD1, PAFAH1B2, PER2, TMEM41B, SLC39A9, CPNE8, MGA, EIF1AD, SRSF3, ANAPC4, IRF2BP2, CNEP1R1, ZC3HAV1, MPHOSPH9, FUBP1, ZNF451, ITCH, RP11-123C21.2, HYCC2, CEP95, MORF4L1, BNIP3P5, TIAL1, RICTOR,
AC008072.1, RP4-635E18.9, KANSL1L, PGM3, THOC2, JMJD1C, THRAP3, ZNF621, KCNV1, AFG2A, ZNF207, CCR9, ALG11, EEF1AKMT3, FAM76A, SENP5, PABPC1P11, UBE2B, ZDHHC2, SRPRB, JKAMP, NPAP1, CBR4, RP1-217P22.2, WDR43,
HAPSTR1, TOMM70, PIP4K2A, RANBP17, PEX3, PDE6A, RP11-386I23.1, PGGT1B, ASPA, SUGT1, PHLDA1, PPWD1, SMAD2, RANBP2, TRAPPC2, TULP4, EGR1, R3HDM2, TENT5A, AP5S1, EXPH5, NDE1P2, RRAGD, SAR1B, RP11-16E23.4,
CTC-287O8.1, RP1-179N16.3, C1orf56, RC3H1, FAM114A1, RIN2, EML4, DENND4A, GOLM2P1, BIRC2, DCLRE1C, ARID4B, SYAP1, SRGAP2B, GOLIM4, ZNF518B, ZNG1B, MAP3K2, HS6ST3, RP11-33B1.1, SCAF11, CARMIL1, AP006285.1, AP006285.2, N4BP2L2,
CHORDC1, PATJ, AASS, PDCD4, ATG12, MAK16, PPP2R5C, BNIP2, DNAJA2, PHC3, APOL4, CREBRF, LPGAT1, QTRT2, MTBP, TMED4, STON2, FOXN2, STXBP3, KCTD6, PTBP2, NUP43, OCLN, ZNF286A, NUP50,
ASAP1, BET1, TBK1, GPR22, ELOVL6, CHD1, SLC30A4, ZNF780A, EXOSC6, SLX4IP, CIROZ, ZNG1E, EIF4EP1, AC092881.1, PALS2, PDZD8, SET, BTF3P6, LONP2, RNF2, POGLUT1, OLA1P3, CTD-2554C21.2, TGFBR1, RAD52,
STAT2, FKBP9, MKLN1, NHSL1, FAM234B, PARD6B, ENAH, CCNC, RP11-804H8.5, ATRX, SNX25, TIGD1, ZNF252P, ZNF695, ZNF483, PPP1R12A, ABCA17P, HBS1L, MCOLN3, PTGFRN, VPS13C, MRPL42, PCDHGA8, KCNK17, ZNF233
